nasal cavity disease
Homo sapiens, DISEASES (Jensen lab), experiments channel; confidence from 1 to 5

Identifier: DOID:2163
Parent terms: is a nose disease
Child terms with annotated genes: rhinitis (524)
Further genes annotated only to more specific terms: 514

Genes annotated directly: confidence 1, TIGA (18):
AXL, CYP2A13, CYP2F1, CYP2S1, DAGLA, FADS1, FADS2, FADS3, FEN1, FOXP1, HNRNPUL1, IRF1, MYRF, P4HA2, PDLIM4, SLC22A4, SLC22A5, TMEM258

Genes annotated directly: confidence 2, TIGA (8):
- PELP1 (proline, glutamate and leucine rich protein 1)
- GGT6 (gamma-glutamyltransferase 6)
- SPNS2 (SPNS lysolipid transporter 2, sphingosine-1-phosphate)
- MED11 (mediator complex subunit 11)
- ARRB2 (arrestin beta 2)
- ALOX15 (arachidonate 15-lipoxygenase)
- MYBBP1A (MYB binding protein 1a)
- SMTNL2 (smoothelin like 2)
